microRNA set: P05728 Anandamide degradation
Species: Homo sapiens
Database: miEAA, miRWalk Pathways mature

microRNAs (1):
hsa-miR-423-5p
